Disease: allergic contact dermatitis
Species: Rattus norvegicus
Database: Rat Genome Database disease ontology annotations
Description: A contact dermatitis that is an allergic skin reaction to foreign chemical or substances leading to red, itchy, weepy reaction where the skin has come into contact with a substance that the immune system recognizes as foreign.
Identifier: DOID:3042
Synonyms: Allergic Contact Dermatitides; allergic eczema; Allergic Eczematous Dermatitides; Allergic Eczematous Dermatitis; atopic eczema
Parent terms: is a contact dermatitis; is a Delayed Hypersensitivity
Child terms with annotated genes: atopic dermatitis (136)
Evidence codes: IEP expression pattern; ISO sequence orthology

Genes annotated directly (110):
- Abca6 (ATP binding cassette subfamily A member 6): ISO from CTD PMID:17374397
- Aicda (activation-induced cytidine deaminase): ISO from ClinVar PMID:28492532
- Apoe (apolipoprotein E): ISO from ClinVar PMID:25741868
- Asrgl1 (asparaginase and isoaspartyl peptidase 1): ISO from CTD PMID:16033404
- Atp1a2 (ATPase Na+/K+ transporting subunit alpha 2): ISO from ClinVar PMID:25741868
- Bcl2 (BCL2, apoptosis regulator): ISO from CTD PMID:16033404
- Bmp6 (bone morphogenetic protein 6): ISO from CTD PMID:17374397
- Calcrl (calcitonin receptor like receptor): ISO from CTD PMID:17374397
- Card11 (caspase recruitment domain family, member 11): ISO from ClinVar PMID:28492532
- Casp8 (caspase 8): ISO from CTD PMID:16033404
- Ccdc39 (coiled-coil domain 39 molecular ruler complex subunit): ISO from ClinVar PMID:21131972
- Ccl17 (C-C motif chemokine ligand 17): ISO PMID:15491423
- Ccl19 (C-C motif chemokine ligand 19): ISO from CTD PMID:17597826
- Ccl5 (C-C motif chemokine ligand 5): ISO PMID:15491423
- Ccr1 (C-C motif chemokine receptor 1): ISO PMID:18844696
- Ccr2 (C-C motif chemokine receptor 2): ISO PMID:10899907; ISO from CTD PMID:17374397
- Ccr3 (C-C motif chemokine receptor 3): ISO PMID:22075493
- Ccr5 (C-C motif chemokine receptor 5): IEP PMID:16977379
- Cd36 (CD36 molecule): ISO from CTD PMID:17374397
- Cd3d (CD3 delta subunit of T-cell receptor complex): ISO from CTD PMID:17597826
- Cidec (cell death-inducing DFFA-like effector c): ISO from CTD PMID:17374397
- Cish (cytokine inducible SH2-containing protein): ISO from CTD PMID:16033404
- Cntn3 (contactin 3): ISO from CTD PMID:17597826
- Crem (cAMP responsive element modulator): ISO from CTD PMID:17374397
- Ctsc (cathepsin C): ISO from CTD PMID:17374397
- Cxcl2 (C-X-C motif chemokine ligand 2): ISO from CTD PMID:23178550
- Cyp1a1 (cytochrome P450, family 1, subfamily a, polypeptide 1): ISO from CTD PMID:11312644
- Cyp4f39 (cytochrome P450, family 4, subfamily f, polypeptide 39): ISO from ClinVar PMID:25741868
- Dnah11 (dynein, axonemal, heavy chain 11): ISO from ClinVar PMID:28492532
- Dock8 (dedicator of cytokinesis 8): ISO from ClinVar PMID:25741868
- Emb (embigin): ISO from CTD PMID:17374397
- Ets2 (ETS proto-oncogene 2, transcription factor): ISO from CTD PMID:16033404
- F13a1 (coagulation factor XIII A1 chain): ISO from CTD PMID:17374397
- Fas (Fas cell surface death receptor): ISO from ClinVar PMID:25741868
- Fgl2 (fibrinogen-like 2): ISO from CTD PMID:17374397
- Flt1 (Fms related receptor tyrosine kinase 1): ISO PMID:7876550
- Fyb1 (FYN binding protein 1): ISO from CTD PMID:16033404
- Grk2 (G protein-coupled receptor kinase 2): ISO from CTD PMID:16033404
- Hsd11b1 (hydroxysteroid 11-beta dehydrogenase 1): ISO from CTD PMID:16033404
- Ifi30 (IFI30, lysosomal thiol reductase): ISO from CTD PMID:17597826
- Ifng (interferon gamma): ISO from CTD PMID:11312644
- Igsf6 (immunoglobulin superfamily, member 6): ISO from CTD PMID:16033404
- Il10 (interleukin 10): ISO from CTD PMID:15347381 | treatment, ISO PMID:23760007
- Il18 (interleukin 18): ISO from CTD PMID:27585668; ISO PMID:9781803 | treatment, ISO PMID:12874202
- Il18bp (interleukin 18 binding protein): treatment, ISO PMID:12874202
- Il1a (interleukin 1 alpha): ISO from CTD PMID:23178550
- Il2 (interleukin 2): ISO from CTD PMID:11312644
- Il2ra (interleukin 2 receptor subunit alpha): ISO from CTD PMID:16033404
- Il4 (interleukin 4): ISO from CTD PMID:12484431
- Il5 (interleukin 5): ISO from CTD PMID:15347381
- Ipcef1 (interaction protein for cytohesin exchange factors 1): ISO from CTD PMID:17374397
- Itgam (integrin subunit alpha M): ISO from CTD PMID:16033404
- Jam2 (junctional adhesion molecule 2): ISO PMID:16297198
- Jam3 (junctional adhesion molecule 3): ISO PMID:16297198
- Kdr (kinase insert domain receptor): ISO PMID:7876550
- Kmo (kynurenine 3-monooxygenase): ISO from CTD PMID:16033404
- Mc1r (melanocortin 1 receptor): ISO PMID:20126537
- Meox1 (mesenchyme homeobox 1): ISO from CTD PMID:16033404
- Mir155 (microRNA 155): treatment, IEP PMID:29404871
- Mir21 (microRNA 21): treatment, IEP PMID:29282578
- Mki67 (marker of proliferation Ki-67): ISO PMID:21294775
- Mmp3 (matrix metallopeptidase 3): IEP PMID:16977379; ISO PMID:10359808
- Mmp9 (matrix metallopeptidase 9): IEP PMID:16977379; ISO PMID:10359808; ISO PMID:10415717
- Mrc1 (mannose receptor, C type 1): ISO from CTD PMID:16033404
- Mxd1 (max dimerization protein 1): ISO from CTD PMID:17374397
- Naa15 (N(alpha)-acetyltransferase 15, NatA auxiliary subunit): ISO from ClinVar PMID:25741868
- Nampt (nicotinamide phosphoribosyltransferase): ISO from CTD PMID:17374397
- Nat1 (N-acetyltransferase 1): susceptibility, ISO PMID:19663877
- Nat2 (N-acetyltransferase 2): susceptibility, ISO PMID:16533241
- Ncf4 (neutrophil cytosolic factor 4): ISO from ClinVar PMID:28492532
- Nfe2l2 (NFE2 like bZIP transcription factor 2): ISO from CTD PMID:23564646
- Ninj1 (ninjurin 1): ISO from CTD PMID:17374397
- Nlrc4 (NLR family, CARD domain containing 4): ISO from ClinVar PMID:28492532
- Npsr1 (neuropeptide S receptor 1): treatment, ISO PMID:24439655
- Numa1 (nuclear mitotic apparatus protein 1): ISO from CTD PMID:16033404
- Ogg1 (8-oxoguanine DNA glycosylase): ISO PMID:15677345
- Osmr (oncostatin M receptor): ISO from ClinVar PMID:25741868
- Pdcd10 (programmed cell death 10): ISO from ClinVar PMID:15543491
- Phlda1 (pleckstrin homology-like domain, family A, member 1): ISO from CTD PMID:17374397
- Pim1 (Pim-1 proto-oncogene, serine/threonine kinase): ISO from CTD PMID:16033404
- Plat (plasminogen activator, tissue type): ISO from CTD PMID:17374397
- Plcb1 (phospholipase C beta 1): ISO from ClinVar PMID:25741868
- Pmm2 (phosphomannomutase 2): ISO from ClinVar PMID:25741868
- Pole (DNA polymerase epsilon, catalytic subunit): ISO from ClinVar PMID:25741868
- Prdx4 (peroxiredoxin 4): ISO from CTD PMID:16033404
- Pstpip1 (proline-serine-threonine phosphatase-interacting protein 1): ISO from ClinVar PMID:25741868
- Qpct (glutaminyl-peptide cyclotransferase): ISO from CTD PMID:16033404
- Rab32 (RAB32, member RAS oncogene family): ISO from CTD PMID:17374397
- Rgs1 (regulator of G-protein signaling 1): ISO from CTD PMID:17374397
- Sat1 (spermidine/spermine N1-acetyl transferase 1): ISO from CTD PMID:17374397
- Sele (selectin E): ISO from CTD PMID:17597826
- Slc2a3 (solute carrier family 2 member 3): ISO from CTD PMID:17374397
- Slc6a1 (solute carrier family 6 member 1): ISO from ClinVar PMID:25363768
- Slc7a5 (solute carrier family 7 member 5): ISO from CTD PMID:17374397
- Socs1 (suppressor of cytokine signaling 1): ISO from CTD PMID:16033404
- Socs2 (suppressor of cytokine signaling 2): ISO from CTD PMID:16033404
- Spink5 (serine peptidase inhibitor, Kazal type 5): ISO from ClinVar PMID:11511292
- Spp1 (secreted phosphoprotein 1): ISO from CTD PMID:14555839
- St6gal1 (ST6 beta-galactoside alpha-2,6-sialyltransferase 1): ISO from CTD PMID:16033404
- Stac (SH3 and cysteine rich domain): ISO from CTD PMID:16033404
- Tap2 (transporter 2, ATP binding cassette subfamily B member): susceptibility, ISO PMID:9303338
- Tlr4 (toll-like receptor 4): ISO PMID:18725520; ISO PMID:20711192
- Tlr7 (toll-like receptor 7): ISO from CTD PMID:16033404
- Tmsb10 (thymosin, beta 10): ISO from CTD PMID:17597826
- Tnf (tumor necrosis factor): ISO from CTD PMID:15849067
- Tnfaip6 (TNF alpha induced protein 6): ISO from CTD PMID:16033404
- Tnfrsf13b (TNF receptor superfamily member 13B): ISO from ClinVar PMID:16007086
- Tslp (thymic stromal lymphopoietin): treatment, ISO PMID:30187507
- Upp1 (uridine phosphorylase 1): ISO from CTD PMID:16033404
- Vegfa (vascular endothelial growth factor A): IEP PMID:7876550; ISO PMID:7876550

Genes annotated directly: ISO from ClinVar (8):
- Cacna1d (calcium voltage-gated channel subunit alpha1 D)
- Cic (capicua transcriptional repressor)
- Cul4b (cullin 4B)
- Ep300 (EP300 lysine acetyltransferase)
- Hydin (Hydin, axonemal central pair apparatus protein)
- Kcnj11 (potassium inwardly-rectifying channel, subfamily J, member 11)
- Lrba (LPS responsive beige-like anchor protein)
- Trio (trio Rho guanine nucleotide exchange factor)

Further genes annotated to more specific terms (85):
Actl9 Adam17 Ahr Armc9 Artn Bdnf C3 Ccdc80 Ccl11 Ccl20 Ccl22 Ccl24 Ccl26 Ccl27 Cd40 Cdk13 Cdsn Cldn1 Cldn23 Cma1 Col6a5 Ctla4 Ctse Cx3cl1 Cx3cr1
Cxcl10 Cxcr3 Emsy F2 Fcgr2a Flg Gabbr1 Glb1 Gstm1 Gstp1 Gstt1 Havcr1 Hnmt Ifnl3 Il13 Il13ra1 Il13ra2 Il17a Il17f Il1b Il21r Il23a Il25 Il31 Il33
Il4r Il6 Mapk8 Mbl2 Ms4a2 Nfkbia Nfkbiz Ngf Ngfr Nod1 Ntrk1 Ovol1 Pcdh1 Phf11 Ppara Ppia Relb Rnase3 S100a8 Selp Setx Sharpin Shoc2 Slc11a1 Stat6
Tgfb1 Timd4 Tlr2 Tlr8 Tmem79 Traf3ip2 Trpv3 Vdr Vnn1 Wasl
